# UNC93B1

Organism: Homo sapiens
Source: miEAA, miRTarBase mature

microRNAs (24):
hsa-miR-3929, hsa-miR-5008-5p, hsa-miR-6127, hsa-miR-6130, hsa-miR-4510, hsa-miR-6884-5p, hsa-miR-151b, hsa-miR-4285, hsa-miR-4478, hsa-miR-26b-5p, hsa-miR-4739, hsa-miR-151a-5p, hsa-miR-6797-5p, hsa-miR-335-5p, hsa-miR-485-5p, hsa-miR-1-3p, hsa-miR-4779, hsa-miR-1249-5p, hsa-miR-1321, hsa-miR-4649-3p, hsa-miR-6129, hsa-miR-6089, hsa-miR-6133, hsa-miR-4756-5p
